Organism: Homo sapiens
Source: Enrichr library HuBMAP ASCTplusB augmented 2022
Set type: marker genes of a cell type
Resource: https://hubmapconsortium.github.io/ccf-asct-reporter/

Genes (104):
ACTB, ACTG1, ALDOA, APOE, ARAP1, ARHGDIA, ARL8A, ATP6V0C, C1QA, C1QC, CD180, CD200R1, CD209, CD28, CD68, CD81, CD84, CHST15, CLIC1, CMKLR1, CR1, CSK, CST3, CTSD, CTSZ,
DYNLT1, ENPP2, FCGR3A, FOLR2, FTL, GADD45B, GIMAP5, GIMAP6, GIMAP8, GNB2, GPR137B, GPR34, GPX1, GRINA, HPGDS, IFITM3, IFNGR2, IRF9, ITGAX, KLF13, LAIR1, LCP2, LILRB5, LIPA, MAN2B1,
MAP2K3, MCOLN1, MOB3A, MPEG1, MRC1, MS4A6A, MYD88, NAAA, NAPA, NCKAP1L, NINJ1, NOTCH1, PECAM1, PGD, PHC2, PLA2G15, PLEKHB2, PLEKHO2, PNKD, PRKCD, PTPRO, RAB5C, RASSF1, RCSD1, RHOG,
RNASE1, RNASE6, RNASEK, RNASET2, SELENOP, SH3BP1, SHE, SHISA5, SIGLEC1, SLC25A28, SLC66A2, SLC9A9, SOCS3, STAB1, TLR7, TLR8, TMEM176A, TMEM219, TMEM51, TMIGD3, TPD52L2, TRIB1, TRIM8, UBA7, UBE2L6,
UNC93B1, VSIG4, ZNF366, ZYX

Gene set: Uterine macrophage - Placenta
